Stippling of the epiphysis of the distal phalanx of the thumb
Homo sapiens, Human Phenotype Ontology gene annotations

The presence of abnormal punctate (speckled, dot-like) calcifications in the epiphysis of the distal phalanx of the thumb.

Identifier: HP:0009684
Synonyms: Speckled calcifications in the end part of the outermost thumb bone
Parent terms: is a Abnormality of the epiphysis of the distal phalanx of the thumb; is a Stippling of thumb epiphysis; is a Stippling of the epiphyses of the distal phalanges of the hand

Genes with this phenotype in their diseases (2):
- BMPR1B (bone morphogenetic protein receptor type 1B): Brachydactyly type C (ORPHA:93384, frequent)
- GDF5 (growth differentiation factor 5): Brachydactyly type C (ORPHA:93384, frequent)
